# cofactor transporter activity

Organism: Homo sapiens
Source: Harmonizome dataset GO Molecular Function Annotations 2015
Set type: molecular function

Enables the directed movement of a cofactor into, out of or within a cell, or between cells. A cofactor is a substance that is required for the activity of an enzyme or other protein. (Gene Ontology, GO_0051184)

Genes (20):
- ABCB6 (ATP binding cassette subfamily B member 6 (LAN blood group))
- ABCB7 (ATP binding cassette subfamily B member 7)
- ABCG2 (ATP binding cassette subfamily G member 2 (JR blood group))
- FLVCR1 (FLVCR choline and heme transporter 1)
- FLVCR2 (FLVCR choline and putative heme transporter 2)
- FOLR1 (folate receptor alpha)
- FOLR2 (folate receptor beta)
- HPX (hemopexin)
- PDPN (podoplanin)
- SLC16A12 (solute carrier family 16 member 12)
- SLC19A1 (solute carrier family 19 member 1)
- SLC19A2 (solute carrier family 19 member 2)
- SLC25A17 (solute carrier family 25 member 17)
- SLC25A26 (solute carrier family 25 member 26)
- SLC25A32 (solute carrier family 25 member 32)
- SLC25A42 (solute carrier family 25 member 42)
- SLC33A1 (solute carrier family 33 member 1)
- SLC46A1 (solute carrier family 46 member 1)
- SLC48A1 (solute carrier family 48 member 1)
- SLC6A8 (solute carrier family 6 member 8)

Link: http://amigo.geneontology.org/amigo/term/GO:0051184
